# hsa-miR-3684

Organism: Homo sapiens
Source: Harmonizome dataset TargetScan Predicted Nonconserved microRNA Targets
Set type: microRNA
Association: target gene-microRNA associations predicted using nonconserved miRNA seed sequences
Measurement: association by computational motif search

Genes (154):
ITGAX, IFI16, CCT2, TCP10L, LRRC19, MGARP, TRIM23, DSP, ZNF251, KRTAP1-3, PCDHAC1, GNAL, FH, ZNF175, WDR64, GCH1, ASPH, LYRM7, CAV3, TLR10, DUSP11, CENPO, PUS7, TSC1, NMNAT3,
PRDM10, VLDLR, TMEM9B, ZNF81, SLC4A8, ALAD, RFFL, ABHD6, SNED1, NOL4, FAM199X, UNC93A, COPA, ATP5MC3, ARHGEF38, STAT2, USH2A, NIPA2, PHIP, PSMB9, TRMT1L, COA4, AGTR2, SPRY1, PLA2R1,
SHC1, CAMSAP2, LMOD3, POFUT4, C1QL3, TBC1D23, KBTBD8, ARHGAP36, PTGFR, DARS2, RASSF5, PLXNB1, COBL, ACE2, CSAG3, PLA2G5, BAIAP2, NUS1, AKAIN1, AKAP11, AIMP1, CD80, ZSCAN22, INSIG2, LMAN1,
TBC1D2B, CPD, PTPRJ, MRC1, NLRC5, BBX, NPHP1, TIAM1, ARHGEF40, DYNAP, C7orf25, MAFA, SETD4, CHML, ATAT1, CDK19, LRIT3, NGEF, CBLN4, DHTKD1, WNT5A, GNRHR, THBS3, FBXO47, LGI4,
FBXO22, NUDCD1, EXOC1, POLD3, SDC1, KY, SVIP, SEC14L2, PABPC1L2A, OMG, NSD2, PDZRN3, SLC38A7, C9, SEPTIN14, GNL3L, EEIG1, PDCD1LG2, HCFC2, BDP1, CERS2, MMD, PARP2, RET, CRBN,
SRSF8, GSPT1, SNX29, WNT5B, TMED10, PTPRE, STARD9, GNPTAB, TMEM167B, LAMP2, ASB5, SLC16A12, HEG1, FNBP4, SCCPDH, ZNF25, GALR1, GNL1, MATN3, STX7, ZSCAN23, PLEKHG1, IDH1, UXS1, PPM1L,
UPP2, ARL6, CLCA2, ZNF215

Link: http://www.targetscan.org/cgi-bin/targetscan/vert_70/targetscan.cgi?mirg=hsa-miR-3684
